Disease: primary autosomal recessive microcephaly 14
Species: Xenopus tropicalis
Database: Alliance of Genome Resources disease annotations
Description: A primary autosomal recessive microcephaly that has material basis in homozygous or compound heterozygous mutation in the SASS6 gene on chromosome 1p21.
Identifier: DOID:0070279
Synonyms: MCPH14; SASS6-RELATED CONDITION
Parent terms: is a autosomal recessive primary microcephaly
Evidence codes: IEA electronic annotation

Associated genes (2):
- sass6 (SAS-6 centriolar assembly protein): implicated via orthology, IEA based on SASS6 (Hsa)
- sass6l (spindle assembly 6 like): implicated via orthology, IEA based on SASS6 (Hsa)
